Organism: Homo sapiens
Source: Harmonizome dataset GO Biological Process Annotations 2025
Set type: biological process
Association: gene-biological process associations from curated gene annotations
Measurement: association by literature curation

Genes (43):
- GBP5 (guanylate binding protein 5)
- BTK (Bruton tyrosine kinase)
- LAMP2 (lysosome associated membrane protein 2)
- LATS1 (large tumor suppressor kinase 1)
- NEK7 (NIMA related kinase 7)
- MAPK8 (mitogen-activated protein kinase 8)
- EIF2AK2 (eukaryotic translation initiation factor 2 alpha kinase 2)
- PLCG2 (phospholipase C gamma 2)
- PPP2CA (protein phosphatase 2 catalytic subunit alpha)
- TRIM31 (tripartite motif containing 31)
- CPTP (ceramide-1-phosphate transfer protein)
- MEFV (MEFV innate immunity regulator, pyrin)
- MARK4 (microtubule affinity regulating kinase 4)
- P2RX7 (purinergic receptor P2X 7)
- TREM2 (triggering receptor expressed on myeloid cells 2)
- USP50 (ubiquitin specific peptidase 50)
- KCNK6 (potassium two pore domain channel subfamily K member 6)
- FBXL2 (F-box and leucine rich repeat protein 2)
- PTPN22 (protein tyrosine phosphatase non-receptor type 22)
- ZDHHC1 (zDHHC palmitoyltransferase 1)
- NLRP2B (NLR family pyrin domain containing 2B)
- IRGM (immunity related GTPase M)
- BRCC3 (BRCA1/BRCA2-containing complex subunit 3)
- CSNK1A1 (casein kinase 1 alpha 1)
- NLRC3 (NLR family CARD domain containing 3)
- TLR6 (toll like receptor 6)
- KCNK13 (potassium two pore domain channel subfamily K member 13)
- MAVS (mitochondrial antiviral signaling protein)
- PYDC1 (pyrin domain containing 1)
- TLR4 (toll like receptor 4)
- MYD88 (MYD88 innate immune signal transduction adaptor)
- DHX33 (DEAH-box helicase 33)
- CD36 (CD36 molecule (CD36 blood group))
- PRKD1 (protein kinase D1)
- CARD8 (caspase recruitment domain family member 8)
- PYDC2 (pyrin domain containing 2)
- ZDHHC5 (zDHHC palmitoyltransferase 5)
- LATS2 (large tumor suppressor kinase 2)
- ZDHHC12 (zDHHC palmitoyltransferase 12)
- STMP1 (short transmembrane mitochondrial protein 1)
- ABHD17A (abhydrolase domain containing 17A, depalmitoylase)
- HSPA8 (heat shock protein family A (Hsp70) member 8)
- DDX3X (DEAD-box helicase 3 X-linked)

Set: regulation of NLRP3 inflammasome complex assembly
Any process that modulates the frequency, rate or extent of NLRP3 inflammasome complex assembly. (Gene Ontology, GO_1900225)
Link: http://amigo.geneontology.org/amigo/term/GO:1900225
